Organism: Danio rerio
Source: Gene Ontology annotations
Aspect: biological process
Evidence codes: IEA electronic annotation

Genes annotated directly (1):
- ndp (norrin cystine knot growth factor NDP): involved in, IEA

GO term: Norrin signaling pathway
The series of molecular signals initiated by binding of the cysteine knot protein Norrin to a Frizzled 4 (Fzd4) family receptor on the surface of the target cell and ending with a change in cell state.
Identifier: GO:0110135
Parent terms: is a cell surface receptor signaling pathway
